Gene list: glycosome lumen
Species: Homo sapiens
Database: Harmonizome dataset COMPARTMENTS Text-mining Protein Localization Evidence Scores
Description: The volume enclosed by the membrane of a glycosome. (Gene Ontology, GO_0034468)
Set type: cellular component
Association: protein-cellular component associations from automated text-mining of biomedical literature
Measurement: association by text-mining

Genes (9):
PXMP4, PEX7, PEX14, PEX13, SLC6A1, PEX16, MVK, A4GALT, PC
